Organism: Homo sapiens
Source: Harmonizome dataset GO Molecular Function Annotations 2023
Set type: molecular function
Association: gene-molecular function associations from curated gene annotations
Measurement: association by literature curation

Genes (20):
- PAX6 (paired box 6)
- SMAD4 (SMAD family member 4)
- SMAD6 (SMAD family member 6)
- DDX5 (DEAD-box helicase 5)
- PPM1A (protein phosphatase, Mg2+/Mn2+ dependent 1A)
- SMAD2 (SMAD family member 2)
- RANBP3 (RAN binding protein 3)
- SMURF1 (SMAD specific E3 ubiquitin protein ligase 1)
- SMAD3 (SMAD family member 3)
- DROSHA (drosha ribonuclease III)
- PMEPA1 (prostate transmembrane protein, androgen induced 1)
- TRIM33 (tripartite motif containing 33)
- MEN1 (menin 1)
- LDLRAD4 (low density lipoprotein receptor class A domain containing 4)
- PPARG (peroxisome proliferator activated receptor gamma)
- FOXH1 (forkhead box H1)
- JUN (Jun proto-oncogene, AP-1 transcription factor subunit)
- FOS (Fos proto-oncogene, AP-1 transcription factor subunit)
- ANKRD1 (ankyrin repeat domain 1)
- RGCC (regulator of cell cycle)

Set: R-SMAD binding
Interacting selectively and non-covalently with a receptor-regulated SMAD signaling protein. (Gene Ontology, GO_0070412)
Link: http://amigo.geneontology.org/amigo/term/GO:0070412
